Pcgf5 (polycomb group ring finger 5)
Mus musculus, TransmiR v3, ChIP-seq

Level 1: binding at a predicted promoter (2):
mmu-mir-101c mmu-mir-6236
